site of double-strand break
Rattus norvegicus, Gene Ontology annotations

A region of a chromosome at which a DNA double-strand break has occurred. DNA damage signaling and repair proteins accumulate at the lesion to respond to the damage and repair the DNA to form a continuous DNA helix.

Identifier: GO:0035861
Synonyms: site of DSB
Parent terms: is a site of DNA damage
Aspect: cellular component
Evidence codes: IBA biological aspect of ancestor; IEA electronic annotation; ISO sequence orthology; ISS sequence or structural similarity

Genes annotated directly (29):
- Aplf (aprataxin and PNKP like factor): is active in, IBA; ISO | located in, ISO
- Brca2 (BRCA2, DNA repair associated): is active in, ISS; ISO
- Cgas (cyclic GMP-AMP synthase): is active in, IBA | located in, IEA; ISO
- Cyren (cell cycle regulator of NHEJ): is active in, ISS; IBA; ISO
- Dynll1 (dynein light chain LC8-type 1): is active in, ISS; IEA; ISO
- Htatsf1 (HIV-1 Tat specific factor 1): is active in, IBA; IEA; ISO
- Mdc1 (mediator of DNA damage checkpoint 1): is active in, ISS; ISO
- Mre11 (MRE11 double strand break repair nuclease): is active in, ISS; IBA; ISO | located in, ISS; ISO
- Nbn (nibrin): is active in, ISS; ISO | located in, ISO
- Nhej1 (nonhomologous end-joining factor 1): is active in, ISS; ISO
- Parp1 (poly (ADP-ribose) polymerase 1): is active in, ISS; ISO | located in, IEA; ISO
- Pnkp (polynucleotide kinase 3'-phosphatase): is active in, IEA; ISO | located in, IEA
- Polh (DNA polymerase eta): is active in, IBA | located in, IEA
- Poll (DNA polymerase lambda): is active in, ISS; IEA; ISO
- Rad17 (RAD17 checkpoint clamp loader component): is active in, IBA; IEA; ISO
- Rad50 (RAD50 double strand break repair protein): is active in, ISS; ISO | located in, ISO
- Rhno1 (RAD9-HUS1-RAD1 interacting nuclear orphan 1): is active in, ISS
- Rnf138 (ring finger protein 138): is active in, IBA | located in, ISS; ISO
- Rnf168 (ring finger protein 168): is active in, IBA; ISO | located in, ISS; ISO
- Rnf169 (ring finger protein 169): is active in, IBA | located in, ISO
- Rnf8 (ring finger protein 8): is active in, IBA | located in, ISS; ISO
- Rpa2 (replication protein A2): colocalizes with, ISS | is active in, IBA | located in, ISO
- Shld2 (shieldin complex subunit 2): is active in, IBA | located in, ISO
- Smc6 (structural maintenance of chromosomes 6): is active in, IBA | located in, IEA; ISO
- Tonsl (tonsoku-like, DNA repair protein): is active in, ISS; IEA; ISO
- Tp53bp1 (tumor protein p53 binding protein 1): is active in, ISO | located in, IEA; ISO
- Uimc1 (ubiquitin interaction motif containing 1): is active in, IBA; ISO
- Xrcc4 (X-ray repair cross complementing 4): is active in, ISO | located in, IEA; ISO
- Zbtb7a (zinc finger and BTB domain containing 7A): colocalizes with, ISS | located in, ISO

Genes annotated directly: located in, ISO (17):
Rad18, Iffo1, Fh, Nabp1, Tp53, Hells, Slf1, Smc5, Inip, Shld3, Rfwd3, Shld1, Esco2, Phf1, Kdm4d, Setmar, Nabp2

Genes annotated directly: located in, IEA; ISO (9):
Slf2, Was, Samhd1, Helb, Ints3, Parp3, Rif1, Paxx, Smchd1

Genes annotated directly: is active in, IEA; ISO (13):
- Brd9 (bromodomain containing 9)
- Rad54b (RAD54 homolog B)
- Spo11 (SPO11 initiator of meiotic double strand breaks)
- Rad54l (RAD54 like)
- Polq (DNA polymerase theta)
- Dmc1 (DNA meiotic recombinase 1)
- Topbp1 (DNA topoisomerase II binding protein 1)
- Stk38 (serine/threonine kinase 38)
- Aim2 (absent in melanoma 2)
- Mbtd1 (mbt domain containing 1)
- Smarca5 (SNF2 related chromatin remodeling ATPase 5)
- Chd1l (chromodomain helicase DNA binding protein 1-like)
- Mms22l (MMS22-like, DNA repair protein)

Genes annotated directly: is active in, IBA (9):
LOC102557137 Rpa3l1 Zgrf1 Ddb1 Hus1 Rnf138l1 Rpa3 Wdr70 Rad52

Genes annotated directly: is active in, ISO (9):
Asf1a, Atm, Brme1, Epc1, Kat5, Peli1, Rbbp8, Rpa1, Sirt6

Genes annotated directly: located in, ISS (5):
Arpc5, Arpc2, Cdkl5, Arpc1a, Actr3

Genes annotated directly: located in, ISS; IEA; ISO (5):
Smarcal1, Sirt7, Wrap53, Vcp, Smarcad1

Genes annotated directly: is active in, ISO | located in, ISO (21):
- H2ax (H2A.X variant histone)
- Hist1h2al1 (histone cluster 1 H2A family like 1)
- H2ac4 (H2A clustered histone 4)
- H2aj (H2A.J histone)
- Hist1h2an (histone cluster 1, H2an)
- H2ac20 (H2A clustered histone 20)
- hist1h2ail2 (histone cluster 1, H2ai-like2)
- H2ac23 (H2A clustered histone 23)
- Hist1h2ai (histone cluster 1, H2ai)
- Rad51 (RAD51 recombinase)
- H2ac12 (H2A clustered histone 12)
- Hist1h2ah (histone cluster 1 H2A family member H)
- Hist1h2af (histone cluster 1 H2A family member F)
- Hist2h2aa2 (histone cluster 2 H2A family member A2)
- Hist1h2ac (histone cluster 1 H2A family member C)
- LOC100910554 (histone H2A type 1-like)
- H2ac18 (H2A clustered histone 18)
- H2ac1 (H2A clustered histone 1)
- H2ac10 (H2A clustered histone 10)
- H2ac25 (H2A clustered histone 25)
- H2ac21 (H2A clustered histone 21)

Genes annotated directly: located in, ISS; ISO (6):
Prpf19, Actr2, Ufl1, Timeless, Atf2, Lmna
